Bardet-Biedl syndrome 7
Danio rerio, Alliance of Genome Resources disease annotations

A Bardet-Biedl syndrome characterized by retinitis pigmentosa, postaxial polydactyly, impaired intellectual development, obesity, renal anomalies, and hypogenitalism that has material basis in homozygous mutation in the BBS7 gene on chromosome 4q27.

Identifier: DOID:0110129
Synonyms: BBS7; BBS7-RELATED CILIOPATHY; BBS7-related condition
Parent terms: is a Bardet-Biedl syndrome
Evidence codes: IEA electronic annotation

Associated genes (1):
- bbs7 (Bardet-Biedl syndrome 7): implicated via orthology, IEA based on BBS7 (Hsa), Bbs7 (Mmu)
